# abnormal pancreas morphology

Organism: Mus musculus
Source: Mouse Genome Informatics, Mammalian Phenotype annotations of single-gene genotypes

any structural anomaly of the organ that secretes pancreatic juice into the duodenum and secretes glucagon and insulin into the bloodstream

Genes whose perturbation gives this phenotype (104):
- Cacna1i (calcium channel, voltage-dependent, alpha 1I subunit): Cacna1i<tm1b(KOMP)Wtsi>/Cacna1i<tm1b(KOMP)Wtsi>
- Trim37 (tripartite motif-containing 37): Trim37<Gt(RRO307)Byg>/Trim37<Gt(RRO307)Byg> PMID:27044324
- Pgm3 (phosphoglucomutase 3): Pgm3<mld1>/Pgm3<mld1> PMID:17548465; Pgm3<Gt(W037B08)Wrst>/Pgm3<mld1> PMID:17548465
- Ankrd13c (ankyrin repeat domain 13c): Ankrd13c<em1(IMPC)Tcp>/Ankrd13c<em1(IMPC)Tcp>
- Mplkip (M-phase specific PLK1 intereacting protein): Mplkip<tm1.1(KOMP)Vlcg>/Mplkip<tm1.1(KOMP)Vlcg>
- Serpinf1 (serine (or cysteine) peptidase inhibitor, clade F, member 1): Serpinf1<tm1Craw>/Serpinf1<tm1Craw> PMID:12740569
- Zfp451 (zinc finger protein 451): Zfp451<tm1b(EUCOMM)Hmgu>/Zfp451<tm1b(EUCOMM)Hmgu>
- Teddm1a (transmembrane epididymal protein 1A): Teddm1a<em1(IMPC)Tcp>/Teddm1a<em1(IMPC)Tcp>
- Cadps2 (Ca2+-dependent activator protein for secretion 2): Cadps2<em1(IMPC)Rbrc>/Cadps2<em1(IMPC)Rbrc>
- Mmp15 (matrix metallopeptidase 15): Mmp15<tm1b(KOMP)Wtsi>/Mmp15<tm1b(KOMP)Wtsi>
- Sel1l (sel-1 suppressor of lin-12-like (C. elegans)): Sel1l<Gt(CA0017)Wtsi>/Sel1l<Gt(CA0017)Wtsi> PMID:20170518
- Katnal2 (katanin p60 subunit A-like 2): Katnal2<em1(IMPC)Tcp>/Katnal2<em1(IMPC)Tcp>
- Pkd2 (polycystin 2, transient receptor potential cation channel): Pkd2<tm1Dwo>/Pkd2<tm1Dwo> PMID:12062060
- Spata22 (spermatogenesis associated 22): Spata22<tm1b(KOMP)Wtsi>/Spata22<tm1b(KOMP)Wtsi>
- Pitx2 (paired-like homeodomain transcription factor 2): Pitx2<tm1Hmd>/Pitx2<tm1Hmd> PMID:16835440
- Fhip1b (FHF complex subunit HOOK interacting protein 1B): Fhip1b<em1(IMPC)Tcp>/Fhip1b<em1(IMPC)Tcp>
- Phtf1 (putative homeodomain transcription factor 1): Phtf1<tm1b(KOMP)Wtsi>/Phtf1<tm1b(KOMP)Wtsi>
- Bmp6 (bone morphogenetic protein 6): Bmp6<em1(IMPC)Ccpcz>/Bmp6<em1(IMPC)Ccpcz>
- Setd3 (SET domain containing 3): Setd3<tm1.1(NCOM)Mfgc>/Setd3<tm1.1(NCOM)Mfgc>
- Ift88 (intraflagellar transport 88): Ift88<Tg737Rpw>/Ift88<Tg737Rpw> PMID:15226261; Ift88<Tg737Rpw>/Ift88<Tg737Rpw> PMID:11773599
- Lztfl1 (leucine zipper transcription factor-like 1): Lztfl1<tm1.3Zpl>/Lztfl1<tm1.3Zpl> PMID:30423168
- Cndp2 (CNDP dipeptidase 2): Cndp2<em1(IMPC)Mbp>/Cndp2<em1(IMPC)Mbp>
- Pdlim4 (PDZ and LIM domain 4): Pdlim4<em1(IMPC)Ics>/Pdlim4<em1(IMPC)Ics>
- Tmed6 (transmembrane p24 trafficking protein 6): Tmed6<em1(IMPC)Rbrc>/Tmed6<em1(IMPC)Rbrc>
- Calhm2 (calcium homeostasis modulator family member 2): Calhm2<tm1b(KOMP)Mbp>/Calhm2<tm1b(KOMP)Mbp>
- Egfr (epidermal growth factor receptor): Egfr<tm1Rdk>/Egfr<tm1Rdk> PMID:10821760
- Bbip1 (BBSome interacting protein 1): Bbip1<em1(IMPC)Ccpcz>/Bbip1<+>
- Tspan32 (tetraspanin 32): Tspan32<em1(IMPC)Mbp>/Tspan32<em1(IMPC)Mbp>
- Awat2 (acyl-CoA wax alcohol acyltransferase 2): Awat2<em1(IMPC)Mbp>/Awat2<em1(IMPC)Mbp>
- Men1 (multiple endocrine neoplasia 1): Men1<tm1.1Gfk>/Men1<+> PMID:17044021; Men1<tm1Ctre>/Men1<+> PMID:11158604
- Trappc8 (trafficking protein particle complex 8): Trappc8<em1(IMPC)Tcp>/Trappc8<+>
- Ubl7 (ubiquitin-like 7 (bone marrow stromal cell-derived)): Ubl7<em1(IMPC)Tcp>/Ubl7<em1(IMPC)Tcp>
- Nod2 (nucleotide-binding oligomerization domain containing 2): Nod2<em1(IMPC)Mbp>/Nod2<em1(IMPC)Mbp>
- Pax4 (paired box 4): Pax4<tm1(cre/ERT2)Sosa>/Pax4<tm1(cre/ERT2)Sosa> PMID:18058910; Pax4<tm1Pgr>/Pax4<tm1Pgr> PMID:18058910
- Gramd2a (GRAM domain containing 2A): Gramd2a<em1(IMPC)Tcp>/Gramd2a<em1(IMPC)Tcp>
- Raly (hnRNP-associated with lethal yellow): Raly<em2(IMPC)Tcp>/Raly<em2(IMPC)Tcp>
- Isl1 (ISL1 transcription factor, LIM/homeodomain): Isl1<tm1Tmj>/Isl1<tm1Tmj> PMID:9000074
- Zcwpw1 (zinc finger, CW type with PWWP domain 1): Zcwpw1<em1(IMPC)Tcp>/Zcwpw1<em1(IMPC)Tcp>
- Tecr (trans-2,3-enoyl-CoA reductase): Tecr<em1(IMPC)Rbrc>/Tecr<+>
- E2f1 (E2F transcription factor 1): E2f1<tm1Njd>/E2f1<tm1Njd> PMID:15124020
- Or9g4 (olfactory receptor family 9 subfamily G member 4): Or9g4<em1(IMPC)Mbp>/Or9g4<em1(IMPC)Mbp>
- Tmem248 (transmembrane protein 248): Tmem248<tm1.1(KOMP)Vlcg>/Tmem248<tm1.1(KOMP)Vlcg>
- Prss3b (serine protease 3B): Prss3b<tm1.1Satom>/Prss3b<+> PMID:30487519
- Klhl6 (kelch-like 6): Klhl6<em1(IMPC)Ccpcz>/Klhl6<em1(IMPC)Ccpcz>
- Gnptab (N-acetylglucosamine-1-phosphate transferase, alpha and beta subunits): Gnptab<nym>/Gnptab<nym> PMID:25107912
- 4933430I17Rik (RIKEN cDNA 4933430I17 gene): 4933430I17Rik<tm1a(EUCOMM)Wtsi>/4933430I17Rik<tm1a(EUCOMM)Wtsi>
- Poc1b (POC1 centriolar protein B): Poc1b<tm1b(KOMP)Wtsi>/Poc1b<tm1b(KOMP)Wtsi>
- Pramel12 (PRAME like 12): Pramel12<em1(IMPC)Mbp>/Pramel12<em1(IMPC)Mbp>
- Onecut1 (one cut domain, family member 1): Onecut1<tm1Flem>/Onecut1<tm1Flem> PMID:17400205
- Bhlha15 (basic helix-loop-helix family, member a15): Bhlha15<tm1Skz>/Bhlha15<tm1Skz> PMID:11696558
- Nnmt (nicotinamide N-methyltransferase): Nnmt<em1(IMPC)Mbp>/Nnmt<em1(IMPC)Mbp>
- Slc40a1 (solute carrier family 40 (iron-regulated transporter), member 1): Slc40a1<tm1.1Mmfe>/Slc40a1<tm1.1Mmfe> PMID:25100063
- Agtr2 (angiotensin II receptor, type 2): Agtr2<tm1Tin>/Y PMID:19033539; Agtr2<tm1Tin>/Agtr2<tm1Tin> PMID:19033539
- Atf4 (activating transcription factor 4): Atf4<tm1Tow>/Atf4<tm1Tow> PMID:17727724
- Trap1 (TNF receptor-associated protein 1): Trap1<Gt(E150H04)Wrst>/Trap1<Gt(E150H04)Wrst> PMID:25088416
- Dnaaf4 (dynein axonemal assembly factor 4): Dnaaf4<b2b811.1Clo>/Dnaaf4<b2b811.1Clo> PMID:23872636
- Erbb3 (erb-b2 receptor tyrosine kinase 3): Erbb3<tm1Gne>/Erbb3<tm1Gne> PMID:9362461
- Tyk2 (tyrosine kinase 2): Tyk2<tm2b(EUCOMM)Hmgu>/Tyk2<tm2b(EUCOMM)Hmgu>
- Strip2 (striatin interacting protein 2): Strip2<em1(IMPC)Ccpcz>/Strip2<em1(IMPC)Ccpcz>
- Casr (calcium-sensing receptor): Casr<tm1b(KOMP)Mbp>/Casr<+>
- Rnd2 (Rho family GTPase 2): Rnd2<em1(IMPC)Mbp>/Rnd2<em1(IMPC)Mbp>
- B2m (beta-2 microglobulin): B2m<tm1Unc>/B2m<tm1Unc> PMID:18198358
- Clcnkb (chloride channel, voltage-sensitive Kb): Clcnkb<em1(IMPC)Mbp>/Clcnkb<em1(IMPC)Mbp>
- Stk26 (serine/threonine kinase 26): Stk26<tm1b(EUCOMM)Hmgu>/Y
- Spink1 (serine peptidase inhibitor, Kazal type 1): Spink1<tm1Kymm>/Spink1<tm1Kymm> PMID:16083722
- Sec23b (SEC23 homolog B, COPII coat complex component): Sec23b<Gt(AD0407)Wtsi>/Sec23b<Gt(AD0407)Wtsi> PMID:22745161
- Cd83 (CD83 antigen): Cd83<tm1b(KOMP)Wtsi>/Cd83<tm1b(KOMP)Wtsi>
- Sox11 (SRY (sex determining region Y)-box 11): Sox11<tm1Weg>/Sox11<tm1Weg> PMID:15254231
- Rgcc (regulator of cell cycle): Rgcc<tm1.1(KOMP)Wtsi>/Rgcc<tm1.1(KOMP)Wtsi>
- Pax6 (paired box 6): Pax6<m1Lsli>/Pax6<+> PMID:19034419
- B9d2 (B9 protein domain 2): B9d2<tm1a(EUCOMM)Wtsi>/B9d2<tm1a(EUCOMM)Wtsi>
- Pgbd1 (piggyBac transposable element derived 1): Pgbd1<em1(IMPC)Tcp>/Pgbd1<em1(IMPC)Tcp>
- Ccpg1 (cell cycle progression 1): Ccpg1<tm1b(EUCOMM)Hmgu>/Ccpg1<tm1b(EUCOMM)Hmgu>; Ccpg1<tm1a(EUCOMM)Hmgu>/Ccpg1<tm1a(EUCOMM)Hmgu> PMID:29290589
- Invs (inversin): Invs<inv>/Invs<inv> PMID:9664638
- Tsnax (translin-associated factor X): Tsnax<em1(IMPC)Mbp>/Tsnax<em1(IMPC)Mbp>
- Crygc (crystallin, gamma C): Crygc<tm1.1(KOMP)Vlcg>/Crygc<tm1.1(KOMP)Vlcg>
- Thbs1 (thrombospondin 1): Thbs1<tm1Hyn>/Thbs1<tm1Hyn> PMID:9657149
- Arl3 (ADP-ribosylation factor-like 3): Arl3<Gt(OST263303)Lex>/Arl3<Gt(OST263303)Lex> PMID:16565502
- Vrk3 (vaccinia related kinase 3): Vrk3<em1(IMPC)Mbp>/Vrk3<em1(IMPC)Mbp>
- Ppt2 (palmitoyl-protein thioesterase 2): Ppt2<tm1Hof>/Ppt2<tm1Hof> PMID:14528005
- Nkx2-2 (NK2 homeobox 2): Nkx2-2<tm3Suss>/Nkx2-2<tm3Suss> PMID:21856296
- Dnah5 (dynein, axonemal, heavy chain 5): Dnah5<b2b2451Clo>/Dnah5<b2b2451Clo>
- Calcb (calcitonin-related polypeptide, beta): Calcb<tm1.1(KOMP)Vlcg>/Calcb<tm1.1(KOMP)Vlcg>
- Mmut (methylmalonyl-Coenzyme A mutase): Mmut<tm1Cpv>/Mmut<tm1Cpv> PMID:19088183
- H4c16 (H4 histone 16): H4c16<em1(IMPC)Mbp>/H4c16<em1(IMPC)Mbp>
- Tbx1 (T-box 1): Tbx1<em1(IMPC)Mbp>/Tbx1<+>
- Mogs (mannosyl-oligosaccharide glucosidase): Mogs<tm1(KOMP)Vlcg>/Mogs<+>
- Mgrn1 (mahogunin, ring finger 1): Mgrn1<em1(IMPC)Tcp>/Mgrn1<em1(IMPC)Tcp>
- Stoml1 (stomatin-like 1): Stoml1<em1(IMPC)Tcp>/Stoml1<em1(IMPC)Tcp>
- Hes1 (hes family bHLH transcription factor 1): Hes1<tm1Fgu>/Hes1<tm1Fgu> PMID:10615124
- Nmf15: Nmf15/Nmf15<+>
- Uox (urate oxidase): Uox<em1(IMPC)Ccpcz>/Uox<+>
- Ate1 (arginyltransferase 1): Ate1<em1(IMPC)Ccpcz>/Ate1<+>
- Zic2 (zinc finger protein of the cerebellum 2): Zic2<iso>/Zic2<iso> PMID:29992973
- Scrib (scribbled planar cell polarity): Scrib<tm1.2Phum>/Scrib<+> PMID:21965329
- Gdf11 (growth differentiation factor 11): Gdf11<tm1Sjl>/Gdf11<tm1Sjl> PMID:15548585
- Uqcrh (ubiquinol-cytochrome c reductase hinge protein): Uqcrh<tm1b(EUCOMM)Wtsi>/Uqcrh<+>
- Atp8b1 (ATPase, class I, type 8B, member 1): Atp8b1<em1(IMPC)Tcp>/Atp8b1<em1(IMPC)Tcp>
- Cftr (CF transmembrane conductance regulator): Cftr<tm1Unc>/Cftr<tm1Unc> PMID:1380723; Cftr<tm3Bay>/Cftr<tm3Bay> PMID:7482032
- Hddc3 (HD domain containing 3): Hddc3<tm1.1(KOMP)Vlcg>/Hddc3<tm1.1(KOMP)Vlcg>
- Nfil3 (nuclear factor, interleukin 3, regulated): Nfil3<tm1.1(KOMP)Vlcg>/Nfil3<tm1.1(KOMP)Vlcg>
- G2e3 (G2/M-phase specific E3 ubiquitin ligase): G2e3<em1(IMPC)Tcp>/G2e3<em1(IMPC)Tcp>
- Psma8 (proteasome subunit alpha 8): Psma8<em1(IMPC)Tcp>/Psma8<em1(IMPC)Tcp>
- Fnip1 (folliculin interacting protein 1): Fnip1<em1(IMPC)Ccpcz>/Fnip1<em1(IMPC)Ccpcz>

Further genes annotated to more specific terms (243):
Mir216b Atf3 Fblim1 Ces1d Hnf1b Pik3r1 Gck Fgf10 Ffar4 Lipe Slc25a20 Kcnh6 Insl5 Vamp4 Prkcd Braf Lpo Nnat Bad Vipr1 Parg Morc2a Nkx6-1 Dll1 Il6
Tlr3 Tle3 Sirt1 Ripply3 Cacna1d Tnk1 Col5a3 Rps6 Yipf6 Thra Anxa7 Tub Prox1 Irs1 Fgfr2 Atxn2 Hjv Ctrb1 Hprt1 Cckbr Camk1d Slc39a5 Pdcd1 Dnajb9 Insr
Tsc22d3 Ndrg2 Mpg Ucp2 Pkhd1 Glis3 Spen Dhtkd1 Neurod1 Aqp12 Sik3 Pcsk2 Hhip Vamp8 Mpv17l H13 Aqp7 Arfgef3 Manf Rapgef3 Mafb Lepr Rbm4b Ncoa5 Kl
Cdk4 Mnx1 Hadh Chtop Elovl6 Socs7 Bicc1 Plvap Aldh1b1 Abcc8 Nkx3-2 Ctf1 Cul9 Pik3ca Cpe Socs2 Cacna1e a Hipk3 Upk1a Sertad1 Tet1 Sytl4 Kmt2b Ptpn1
Irs2 Mir217 Pik3cb Gpr39 Mafa Akt2 Spop Pitpna Ero1b Col4a2 Rph3al G6pc3 Gcg Stard13 Sytl1 Osmr Sec61a1 Slc2a2 Prlr Nsmce2 Dach1 Fstl3 Ppp2r2a Myd88 Ogt
Fbxl20 Myrip Alx3 Betalinc1 Ihh Csf2 Sgms1 Sidt2 Lat Wdr13 Sgpp2 Eif2ak3 Sox9 Fah Pbx1 Afmid Prf1 Mir375 Rfx6 Bid Icos Gls2 Brd2 Man2b1 Cyb5r4
Top3b Tlr2 Zfp800 Ins2 Rhbdf1 Serpini2 Insm1 Sh2b1 Slc8a1 Gt(ROSA)26Sor Stat4 Syt13 Agpat2 Ptf1a Rbm4 Pkd1 Mitf Shh Tlr7 Bap1 Atp8a2 Scg5 Slc2a4 Prdx1 nmf356
Pgr Il3 Hmga1 Ins1 Mgmt Dnajc3 Scgb1a1 Esr2 Cadm1 epi Rims2 Cfap53 Trp53 Alms1 Akap5 Vsir Oprm1 Ehd4 Pax2 Adipor2 Mir184 Arx Gm26330 Mbd2 Rasgrf1
Mir216a Col1a1 Pdpk1 Clock Sirt2 Gcgr Pdx1 Epgn Pttg1 Rdh10 Tgfbi Tk1 Sox17 Rps6kb1 Ptgs2 Sstr5 Ildr2 Slc5a7 Hic1 Neurog3 Cd38 Unc13a Pzp2 Tmprss6 Grb10
Sc5d Hlx Ccdc80 Gdf1 Rpgrip1l Fga Bmal1 Lep Slc38a5 Hnf1a Cpa1 Pcsk1 Wfs1 Ghr Rpsa Cys1 Crebbp Pparg

Identifier: MP:0001944
Parent terms: is a abnormal gland morphology
Child terms with annotated genes: pancreas fibrosis (8); pancreas cyst (11); pancreas lipomatosis (2); absent pancreas (5); abnormal pancreas development (36); abnormal exocrine pancreas morphology (59); annular pancreas (3); abnormal pancreas size (56); pancreas necrosis (8); increased pancreas tumor incidence (13); abnormal endocrine pancreas morphology (189); pancreatic acinar-to-ductal metaplasia (5); pancreas atrophy (8); abnormal pancreas iron level (4); pancreas degeneration (1); abnormal pancreas topology (7); abnormal pancreatic primary cilium morphology (1)
